MST1 (Homo sapiens): relations recorded in MSigDB transcription factor motif sets

MST1 has its expression controlled by AHR; FOXF2; FOXO1; FOXO4; FOXQ1; GATA1; HNF1A; NRF1; RFX1; RUNX1; SP1; VDR.